Structure: organism (part 8 of 16)
Species: Drosophila melanogaster
Database: Alliance of Genome Resources curated wild-type expression
Description: An individual member of the species Drosophila melanogaster.
Identifier: FBbt:00000001
Parent terms: is a multicellular structure
Child terms with annotated genes: tagma (6524); embryo (4362); larva (4989); prepupa (2); pupa (51); adult (6896); organ system (7126); male organism (1748); female organism (1141); midline (4)
Further genes annotated only to more specific terms: 4496

Genes expressed here, continued:
- CG12945: (embryonic cycle 5, RNA in situ); (embryonic stage 3, RNA in situ); 10 more
- smash: (embryonic stage 14, RNA in situ); (embryonic stage 15, RNA in situ); 20 more
- stg: (embryonic cycle 13, RNA in situ) PMID:23290555; (embryonic stage 5, RNA in situ); 24 more
- l(3)07882: (embryonic cycle 7, RNA in situ); (embryonic stage 10, RNA in situ); 14 more
- CG31917: (embryonic stage 15, western) PMID:30270456; (second instar larval stage, western) PMID:30270456; 41 more
- CG1575: (embryonic stage 2, RNA in situ); (embryonic stage 3, RNA in situ); 7 more
- CG14543 (uncharacterized protein): (embryonic cycle 5, RNA in situ); (embryonic cycle 8, RNA in situ); 18 more
- CG14657: (embryonic stage 6, RNA in situ); (embryonic cycle 7, RNA in situ); 20 more
- mRpL48: (embryonic cycle 4, RNA in situ); (embryonic cycle 5, RNA in situ); 16 more
- Mtpalpha: (embryonic stage 4, RNA in situ); (embryonic stage 6, RNA in situ); 10 more
- CG4360: (embryonic cycle 4, RNA in situ); (embryonic stage 9, RNA in situ); 20 more
- papi: (embryonic stage, RT-PCR) PMID:21447556; (embryonic cycle 4, RNA in situ); 25 more
- Jabba (jabba): (embryonic cycle 5, RNA in situ); (embryonic stage 1, RNA in situ); 20 more
- Bro: (embryonic cycle 8, RNA in situ); (embryonic stage 5, RNA in situ); 11 more
- Tm2 (Tropomyosin 2): (embryonic stage 17, northern) PMID:6098823
- Dld: (embryonic stage 12, RNA in situ); (embryonic stage 7, RNA in situ); 20 more
- Pax: (first instar larval stage, northern) PMID:11520860; (embryonic cycle 3, RNA in situ) PMID:11520860; 157 more
- dac: (adult stage, immunohistochemistry) PMID:12781687
- casp: (embryonic cycle 4, RNA in situ); (embryonic stage 10, RNA in situ); 20 more
- His3: (embryonic stage 5, RNA in situ) PMID:11884612; (embryonic stage 2, RNA in situ) PMID:11884612; 12 more
- Mctp: (embryonic stage 6, RNA in situ); (embryonic cycle 7, RNA in situ); 10 more
- tai: (embryonic stage, immunohistochemistry) PMID:11404084
- Tollo: (embryonic stage 9, RNA in situ) PMID:12617819; (embryonic stage 11, RNA in situ) PMID:12617819; 3 more
- erm: (embryonic stage 2, RNA in situ); (embryonic cycle 3, RNA in situ); 7 more
- alphaTub84B: (third instar - partially cleared gut stage, in situ reporter) PMID:8065369; (third instar - partially cleared gut stage, in situ reporter); 162 more
- CG7739: (embryonic cycle 4, RNA in situ); (embryonic stage 6, RNA in situ); 20 more
- ci: (embryonic stage 5, transcript expression) PMID:2166702; (extended germ band stage, in situ reporter) PMID:7600980; 22 more
- Nxt1: (embryonic stage 7, RNA in situ); (embryonic cycle 4, RNA in situ); 14 more
- Srp68: (embryonic stage 7, RNA in situ); (embryonic stage 8, RNA in situ); 16 more
- CG11248: (embryonic stage 5, RNA in situ); (embryonic cycle 8, RNA in situ); 10 more
- CG12608: (embryonic cycle 6, RNA in situ); (embryonic stage 16, RNA in situ); 20 more
- CG8435: (embryonic cycle 6, RNA in situ); (embryonic cycle 7, RNA in situ); 14 more
- Rpn12: (embryonic cycle 7, RNA in situ); (embryonic cycle 5, RNA in situ); 20 more
- l(3)73Ah: (embryonic cycle 3, RNA in situ); (embryonic stage 5, RNA in situ); 20 more
- RhoGAP68F: (embryonic stage 1, RNA in situ); (embryonic cycle 5, RNA in situ); 12 more
- l(3)L1231: (embryonic stage 2, RNA in situ); (embryonic cycle 5, RNA in situ); 20 more
- E(bx): (embryonic cycle 8, RNA in situ); (embryonic stage 12, RNA in situ); 20 more
- CG32147: (embryonic cycle 8, RNA in situ); (embryonic stage 6, RNA in situ); 20 more
- MAN1: (embryonic cycle 4, RNA in situ); (embryonic stage 6, RNA in situ); 10 more
- RpS11: (embryonic cycle 8, RNA in situ); (embryonic stage 15, RNA in situ); 20 more
- pic (piccolo): (embryonic stage 13, RNA in situ); (embryonic stage 16, RNA in situ); 20 more
- CG7054: (embryonic cycle 6, RNA in situ); (embryonic stage 4, RNA in situ); 13 more
- Mlf: (embryonic stage 3, northern) PMID:11137299; (embryonic stage 13, RNA in situ); 68 more
- Mhcl (Myosin heavy chain-like): (embryonic cycle 4, RNA in situ); (embryonic stage, immunohistochemistry) PMID:21498886; 8 more
- CG1637: (embryonic stage 1, RNA in situ); (embryonic stage 10, RNA in situ); 14 more
- bun: (embryonic stage 14, RNA in situ); (embryonic stage 10, RNA in situ); 20 more
- Cyp6u1: (embryonic stage 1, RNA in situ) PMID:19289821; (embryonic stage 2, RNA in situ) PMID:19289821
- Madm: (embryonic stage 9, RNA in situ); (embryonic stage 5, RNA in situ); 16 more
- dally: (embryonic stage 2, RNA in situ) PMID:10421372; (embryonic stage 8, RNA in situ) PMID:10421372
- UQCR-C1: (embryonic cycle 3, RNA in situ); (embryonic stage 15, RNA in situ); 18 more
- CG13907: (embryonic stage 3, RNA in situ); (embryonic cycle 5, RNA in situ); 7 more
- CG5196: (embryonic stage 1, RNA in situ); (embryonic stage 10, RNA in situ); 20 more
- Prat2: (embryonic stage 15, northern) PMID:12698299; (pharate adult stage P11, northern) PMID:12698299; 54 more
- spz4: (prepupal stage P4(i), northern) PMID:11536362; (pharate adult stage, northern) PMID:11536362; 29 more
- CG10973: (embryonic stage 3, RNA in situ); (embryonic cycle 7, RNA in situ); 7 more
- CG17648: (embryonic stage 7, RNA in situ); (embryonic stage 9, RNA in situ); 20 more
- MCU: (embryonic stage 3, RNA in situ); (embryonic stage 4, RNA in situ); 10 more
- CG5172: (embryonic stage 4, RNA in situ); (embryonic stage 5, RNA in situ); 20 more
- RFeSP: (embryonic cycle 7, RNA in situ); (embryonic stage 9, RNA in situ); 20 more
- HnRNP-K: (embryonic stage, western) PMID:10523673; (embryonic stage, immunohistochemistry) PMID:10523673; 1 more
- CG6550: (embryonic stage 3, RNA in situ); (embryonic cycle 5, RNA in situ); 14 more
- Hmu: (embryonic cycle 7, RNA in situ); (embryonic stage 2, RNA in situ); 20 more
- CG31517: (embryonic cycle 3, RNA in situ); (embryonic cycle 4, RNA in situ); 7 more
- Atg1: (blastoderm stage, RNA in situ) PMID:19056884; (embryonic stage 11, RNA in situ) PMID:19056884; 83 more
- C1GalTA: (embryonic cycle 3, RNA in situ); (embryonic stage 2, RNA in situ) PMID:16128800; 8 more
- Doc2 (Dorsocross2): (embryonic stage 5, immunohistochemistry) PMID:12783790; (embryonic stage 11, immunohistochemistry) PMID:12783790; 7 more
- oaf: (embryonic stage 15, in situ reporter) PMID:7768442; (embryonic stage 13, in situ reporter) PMID:7768442; 33 more
- mrva: (embryonic stage 10, RNA in situ); (embryonic cycle 7, RNA in situ); 14 more
- hng3: (embryonic stage 16, RNA in situ); (embryonic stage 10, RNA in situ); 20 more
- Smn (survival motor neuron): (embryonic stage 6, RNA in situ); (embryonic stage 6, RNA in situ) PMID:11113446; 36 more
- CG4619: (embryonic cycle 6, RNA in situ); (embryonic cycle 8, RNA in situ); 7 more
- osi: (embryonic stage 13, RNA in situ); (embryonic cycle 8, RNA in situ); 14 more
- tex: (embryonic stage 5, RNA in situ); (embryonic stage 4, RNA in situ); 1 more
- CG7903: (embryonic stage 4, RNA in situ); (embryonic stage 3, RNA in situ); 20 more
- lncRNA:CR43836: (embryonic stage 3, RNA in situ); (embryonic stage 5, RNA in situ); 10 more
- Pdk: (embryonic stage, RNA in situ) PMID:9115642
- CG1640: (embryonic stage 1, RNA in situ); (embryonic stage 12, RNA in situ); 15 more
- ytr: (embryonic stage, northern) PMID:15302597; (larval stage, northern) PMID:15302597
- Ahcy: (embryonic stage 10, RNA in situ); (embryonic cycle 3, RNA in situ); 12 more
- Hmt4-20: (embryonic cycle 7, RNA in situ); (embryonic stage 8, RNA in situ); 20 more
- tmod: (embryonic cycle 3, RNA in situ); (embryonic cycle 4, RNA in situ); 10 more
- GstE13: (embryonic stage 2, RNA in situ); (embryonic cycle 4, RNA in situ); 7 more
- twf (twinfilin): (embryonic cycle 7, RNA in situ); (embryonic stage, western) PMID:11724820; 8 more
- CG5721: (embryonic stage 4, RNA in situ); (embryonic stage 15, RNA in situ); 16 more
- CG8149: (embryonic cycle 3, RNA in situ); (embryonic cycle 7, RNA in situ); 20 more
- Sil1: (embryonic stage 1, RNA in situ); (embryonic cycle 4, RNA in situ); 7 more
- vimar: (embryonic cycle 5, northern) PMID:9533953; (embryonic cycle 4, northern) PMID:9533953; 19 more
- CkIIalpha-i1 (CKII-alpha subunit interactor-1): (embryonic stage 13, RNA in situ); (embryonic stage 10, RNA in situ); 20 more
- sc: (embryonic stage 4, RNA in situ); (embryonic stage 5, RNA in situ); 1 more
- CG10283: (embryonic stage 6, RNA in situ); (embryonic stage 5, RNA in situ); 1 more
- mRpS31: (embryonic cycle 5, RNA in situ); (embryonic stage 3, RNA in situ); 20 more
- CG13065: (embryonic stage 2, RNA in situ); (embryonic cycle 4, RNA in situ); 7 more
- Reg-16: (embryonic stage 17, northern) PMID:8749395
- Rgk1: (embryonic stage 16, RNA in situ); (embryonic stage 11, RNA in situ); 20 more
- qkr58E-2: (embryonic stage 15, RNA in situ); (embryonic cycle 5, RNA in situ); 20 more
- Cortactin: (embryonic stage 5, RNA in situ); (embryonic cycle 8, RNA in situ); 16 more
- ncd: (embryonic stage 2, RNA in situ); (embryonic stage 3, RNA in situ); 14 more
- Men (Malic enzyme): (embryonic stage 3, RNA in situ); (embryonic stage 1, RNA in situ); 7 more
- CG4820: (embryonic stage 1, RNA in situ); (embryonic stage 12, RNA in situ); 20 more
- Alg11: (embryonic stage 10, RNA in situ); (embryonic stage 11, RNA in situ); 17 more
- Obsc: (larval stage, western) PMID:22467859
- mRpL14: (embryonic stage 7, RNA in situ); (embryonic cycle 3, RNA in situ); 20 more
- drd (drop dead): (prepupal stage P4, RT-PCR) PMID:12914675; (pharate adult stage P12(i), RT-PCR) PMID:12914675; 42 more
- Crk (Crk oncogene): (embryonic stage 13, RNA in situ); (embryonic cycle 3, RNA in situ); 20 more
- sprt: (embryonic stage 6, RNA in situ); (embryonic stage 5, RNA in situ); 1 more
- CysRS: (embryonic stage, RNA in situ) PMID:10233165; (embryonic cycle 8, RNA in situ); 8 more
- Lip3 (Lipase 3): (second instar larval stage, northern) PMID:10556053
- mRpS28: (embryonic stage 7, RNA in situ); (embryonic cycle 8, RNA in situ); 12 more
- rg: (embryonic cycle 7, RNA in situ); (embryonic stage 4, RNA in situ); 10 more
- PAPLA1 (Phosphatidic Acid Phospholipase A1): (embryonic stage 8, RNA in situ); (embryonic stage 7, RNA in situ); 14 more
- Neu2: (embryonic cycle 4, RNA in situ); (embryonic cycle 8, RNA in situ); 14 more
- mbm: (embryonic stage 5, RNA in situ); (embryonic stage 1, RNA in situ); 10 more
- Spn88Ea: (embryonic stage 2, RNA in situ); (pharate adult stage P11, northern) PMID:18956323; 67 more
- hyx: (embryonic stage 9, RNA in situ); (embryonic cycle 4, RNA in situ); 20 more
- Sgs4: (wandering third instar larval stage, northern)
- CG7091: (embryonic cycle 5, RNA in situ); (embryonic stage 3, RNA in situ); 7 more
- CG2604: (embryonic stage 2, RNA in situ); (embryonic stage 3, RNA in situ); 7 more
- Yp1: (adult stage, in situ reporter) PMID:2423251
- mAcon1: (embryonic cycle 7, RNA in situ); (embryonic cycle 3, RNA in situ); 14 more
- kay: (third instar larval stage, RT-PCR) PMID:20023169; (prepupal stage P4, RT-PCR) PMID:20023169; 25 more
- CG7384 (uncharacterized protein): (embryonic cycle 8, RNA in situ); (embryonic stage 6, RNA in situ); 10 more
- NdufA3: (embryonic stage 3, RNA in situ) PMID:36968202
- Ork1: (embryonic cycle 7, RNA in situ); (embryonic stage 1, RNA in situ); 7 more
- SC35: (embryonic stage 10, RNA in situ); (embryonic stage 8, RNA in situ); 20 more
- asRNA:CR46452: (embryonic stage 5, RNA in situ) PMID:30393032
- Daao1 (D-amino acid oxidase 1): (embryonic cycle 8, RNA in situ); (embryonic cycle 3, RNA in situ); 7 more
- CG32299: (embryonic cycle 5, RNA in situ); (embryonic stage 3, RNA in situ); 10 more
- Nt5c: (embryonic cycle 6, RNA in situ); (embryonic stage 2, RNA in situ); 7 more
- PRL-1: (embryonic cycle 4, immunohistochemistry) PMID:23577193; (embryonic cycle 9, immunohistochemistry) PMID:23577193; 12 more
- CG3704: (embryonic stage 5, RNA in situ); (embryonic stage 3, RNA in situ); 14 more
- brv2: (embryonic stage 6, RNA in situ); (embryonic stage 4, RNA in situ); 1 more
- ssp2: (embryonic stage 8, RNA in situ); (embryonic stage 9, RNA in situ); 20 more
- CG15533: (embryonic stage 3, RNA in situ); (early extended germ band stage, RNA in situ) PMID:15304339; 24 more
- CG30001: (embryonic cycle 5, RNA in situ); (embryonic stage 6, RNA in situ); 16 more
- Dek (Dek): (embryonic stage 16, RNA in situ); (embryonic stage 12, RNA in situ); 20 more
- MTPAP: (embryonic stage 1, RNA in situ); (embryonic cycle 8, RNA in situ); 10 more
- CG7841: (embryonic cycle 7, RNA in situ); (embryonic stage 2, RNA in situ); 7 more
- Sgt1: (embryonic stage 1, RNA in situ); (embryonic stage 16, RNA in situ); 20 more
- Ras85D: (embryonic stage 11, northern) PMID:2495849; (embryonic stage 14, RNA in situ); 49 more
- TkR99D: (embryonic stage 16, western) PMID:16193493; (embryonic stage 16, western) PMID:19022310; 7 more
- thoc5: (embryonic stage 6, RNA in situ); (embryonic stage 10, RNA in situ); 14 more
- Pp4-19C: (embryonic stage 5, RNA in situ); (embryonic stage 11, RNA in situ); 16 more
- Aos1: (embryonic stage 3, RNA in situ); (embryonic stage 1, RNA in situ); 23 more
- Ndae1: (embryonic cycle 4, RNA in situ); (embryonic stage, RT-PCR) PMID:10827195; 9 more
- ru: (pupal stage P7, RT-PCR) PMID:20523889; (wandering third instar larval stage, RT-PCR) PMID:20523889; 41 more
- Nup133: (embryonic stage 3, RNA in situ); (embryonic stage 5, RNA in situ); 12 more
- Hakai: (embryonic stage 3, RNA in situ); (embryonic stage 1, RNA in situ) PMID:19682089; 21 more
- Dredd: (embryonic cycle 9, RNA in situ) PMID:9740659; (embryonic stage 9, RNA in situ) PMID:9740659; 17 more
- alpha-Est5: (embryonic stage 2, RNA in situ); (second instar larval stage, northern) PMID:12974951; 17 more
- Gyc32E: (embryonic stage 1, RNA in situ) PMID:8104831
- RpLP0-like: (embryonic stage 8, RNA in situ); (embryonic stage 10, RNA in situ); 16 more
- CG42340: (embryonic stage 1, RNA in situ); (embryonic cycle 4, RNA in situ); 7 more
- Pde8: (embryonic cycle 3, RNA in situ); (embryonic cycle 8, RNA in situ); 7 more
- MED16: (embryonic stage 15, RNA in situ); (embryonic cycle 4, RNA in situ); 20 more
- CG4911: (embryonic cycle 5, RNA in situ); (embryonic stage 5, RNA in situ); 10 more
- rad50: (embryonic stage 8, RNA in situ); (embryonic cycle 8, RNA in situ); 14 more
- mdy: (embryonic cycle 4, RNA in situ); (embryonic stage 2, RNA in situ); 7 more
- CG5567: (embryonic stage 5, RNA in situ); (embryonic stage 4, RNA in situ); 15 more
- Spn27A: (embryonic cycle 4, RNA in situ); (embryonic cycle 3, RNA in situ); 10 more
- ATPsynO: (embryonic stage 16, RNA in situ); (embryonic stage 13, RNA in situ); 20 more
- CG9143: (embryonic cycle 8, RNA in situ); (embryonic cycle 3, RNA in situ); 10 more
- His4:CG31611: (embryonic stage 14, immunohistochemistry) PMID:10556072
- disco-r: (embryonic cycle 5, RNA in situ); (embryonic stage 6, RNA in situ); 12 more
- CG12194: (embryonic stage 6, RNA in situ); (embryonic stage 5, RNA in situ); 1 more
- msb1l: (embryonic cycle 8, RNA in situ); (embryonic stage 5, RNA in situ); 16 more
- Shc: (embryonic cycle 8, RNA in situ); (embryonic stage 3, RNA in situ); 20 more
- Gapdh1: (embryonic cycle 4, RNA in situ); (embryonic stage 3, RNA in situ); 13 more
- CG5114: (embryonic cycle 5, RNA in situ); (embryonic cycle 6, RNA in situ); 12 more
- cactin: (embryonic stage 10, RNA in situ); (embryonic cycle 8, RNA in situ); 20 more
- SelT: (embryonic stage 8, RNA in situ); (embryonic stage 1, RNA in situ); 20 more
- tra2: (embryonic stage 8, RNA in situ); (embryonic stage 4, RNA in situ); 20 more
- Manf: (pharate adult stage P12(ii), northern) PMID:19164766; (pharate adult stage P11(i), northern) PMID:19164766; 50 more
- asRNA:CR46471: (embryonic stage 10, RNA in situ) PMID:30393032
- COX5B: (embryonic stage 5, RNA in situ); (embryonic cycle 5, RNA in situ); 20 more
- Drat: (embryonic stage 5, RNA in situ); (embryonic stage 8, RNA in situ); 12 more
- MED1: (embryonic cycle 5, RNA in situ); (embryonic cycle 3, RNA in situ); 11 more
- Pgant4: (embryonic stage 6, RNA in situ) PMID:16251381; (embryonic stage 2, RNA in situ) PMID:16251381; 10 more
- Ptr: (embryonic stage 7, RNA in situ); (embryonic stage 6, RNA in situ); 5 more
- tok: (embryonic stage 5, northern) PMID:7813777; (blastoderm stage, northern) PMID:8536976
- X11L: (blastoderm stage, northern) PMID:12068070; (adult stage, northern) PMID:12068070; 29 more
- mir-7: (pharate adult stage P15(i), northern) PMID:12919683; (prepupal stage P4(ii), northern) PMID:12919683; 41 more
- bora: (embryonic stage 4, RNA in situ); (embryonic stage 10, RNA in situ); 16 more
- ACXD: (third instar larval stage, northern) PMID:11180822; (embryonic stage 16, northern) PMID:11180822; 2 more
- Cog4: (embryonic cycle 7, RNA in situ); (embryonic cycle 3, RNA in situ); 11 more
- CG32022 (uncharacterized protein): (embryonic cycle 5, RNA in situ); (embryonic cycle 7, RNA in situ); 7 more
- Cnep1r2: (embryonic stage 11, RNA in situ); (embryonic cycle 8, RNA in situ); 16 more
- grh: (embryonic stage 4, RT-PCR) PMID:20599892; (embryonic stage 5, western) PMID:20599892; 25 more
- Not1: (embryonic stage 1, RNA in situ); (embryonic cycle 8, RNA in situ); 20 more
- Galphao: (embryonic cycle 3, RNA in situ); (embryonic stage 1, RNA in situ); 10 more
- CG8726 (uncharacterized protein): (embryonic cycle 5, RNA in situ); (embryonic stage 14, RNA in situ); 16 more
- Pp1alpha-96A: (embryonic stage 1, RNA in situ); (embryonic stage 16, RNA in situ); 20 more
- Snx16: (embryonic cycle 4, RNA in situ); (embryonic cycle 7, RNA in situ); 10 more
- CG7974: (embryonic stage 1, RNA in situ); (embryonic cycle 6, RNA in situ); 7 more
- Adk2: (embryonic stage 10, RNA in situ); (embryonic cycle 4, RNA in situ); 14 more
- CG4896: (embryonic stage 6, RNA in situ); (embryonic stage 2, RNA in situ); 10 more
- CG42497 (uncharacterized protein): (embryonic cycle 4, RNA in situ); (embryonic cycle 7, RNA in situ); 10 more
- CG12576: (embryonic stage 12, RNA in situ); (embryonic stage 6, RNA in situ); 20 more
- elav: (embryonic stage 16, RNA in situ) PMID:21896737; (embryonic stage 15, RNA in situ) PMID:21896737; 12 more
- Ten-a: (embryonic stage, western) PMID:12175511
- CG6610: (embryonic stage 11, RNA in situ); (embryonic cycle 4, RNA in situ); 16 more
- Gmppa: (embryonic stage 10, RNA in situ); (embryonic stage 4, RNA in situ); 14 more
- RpL7-like: (embryonic cycle 6, RNA in situ); (embryonic stage 1, RNA in situ); 14 more
- slim: (embryonic cycle 3, RNA in situ); (embryonic cycle 6, RNA in situ); 7 more
- upd1: (embryonic stage 5, RNA in situ) PMID:10231580; (embryonic stage 10, RNA in situ) PMID:10231580; 6 more
- Drsl3: (pharate adult stage P11(i), RT-PCR) PMID:18657321; (prepupal stage, RT-PCR) PMID:18657321; 29 more
- Got2: (embryonic stage 1, RNA in situ); (embryonic stage 2, RNA in situ); 10 more
- a: (embryonic stage 2, RNA in situ) PMID:10790336
- bnk: (embryonic cycle 14, RNA in situ) PMID:11970893
- CkIalpha: (embryonic stage 1, RNA in situ); (embryonic stage 12, RNA in situ); 20 more
- CG4887: (embryonic cycle 4, RNA in situ); (embryonic stage 10, RNA in situ); 20 more
- Rab7: (embryonic cycle 8, RNA in situ); (embryonic stage 3, RNA in situ); 21 more
- CycC: (embryonic cycle 6, RNA in situ); (embryonic cycle 7, RNA in situ); 12 more
- kri (krishah): (embryonic stage 1, RNA in situ); (embryonic stage 5, RNA in situ); 14 more
- CG13220: (embryonic cycle 6, RNA in situ); (embryonic stage 2, RNA in situ); 14 more
- Scgbeta: (third instar larval stage, western) PMID:16875661
- unk: (embryonic cycle 8, transcript expression) PMID:1339381; (embryonic stage 6, transcript expression) PMID:1339381; 26 more
- CG16952: (embryonic stage 4, RNA in situ); (embryonic stage 8, RNA in situ); 20 more
- CG7970: (embryonic cycle 6, RNA in situ); (embryonic stage 7, RNA in situ); 14 more
- CG4332: (embryonic cycle 4, RNA in situ); (embryonic cycle 8, RNA in situ); 10 more
- CG8026: (embryonic cycle 6, RNA in situ); (embryonic stage 2, RNA in situ); 7 more
- pths: (embryonic stage 16, RNA in situ); (embryonic stage 13, RNA in situ); 20 more
- CG16753: (embryonic cycle 3, RNA in situ); (embryonic stage 1, RNA in situ); 9 more
- Irbp18: (embryonic cycle 8, RNA in situ); (embryonic stage 2, RNA in situ); 7 more
- CG7201: (embryonic stage 6, RNA in situ); (embryonic cycle 7, RNA in situ); 10 more
- GLS: (embryonic stage 2, RNA in situ); (embryonic cycle 4, RNA in situ); 7 more
- Ama: (embryonic stage 13, RNA in situ); (embryonic cycle 4, RNA in situ); 20 more
- CG18549: (embryonic stage 6, RNA in situ); (embryonic stage 7, RNA in situ); 20 more
- prd: (embryonic stage 7, immunohistochemistry) PMID:7873402; (embryonic stage 5, transcript expression); 26 more
- CG18787 (uncharacterized protein): (embryonic stage 1, RNA in situ); (embryonic stage 10, RNA in situ); 14 more
- mRpS30: (embryonic cycle 7, RNA in situ); (embryonic cycle 4, RNA in situ); 10 more
- Tapdelta (Translocon-associated protein delta): (embryonic cycle 4, RNA in situ); (embryonic cycle 8, RNA in situ); 7 more
- pim: (embryonic stage 8, RNA in situ); (embryonic stage 3, RNA in situ); 16 more
- Xpd: (blastoderm stage, northern) PMID:10198066; (embryonic stage 8, northern) PMID:10198066; 38 more
- Sec61beta: (embryonic cycle 4, RNA in situ); (embryonic stage 9, RNA in situ); 20 more
- Lamtor3: (embryonic stage 12, RNA in situ); (embryonic stage 7, RNA in situ); 21 more
- Pepck1: (second instar larval stage, northern) PMID:10556053
- Prx6b: (third instar larval stage, northern) PMID:11677042; (pupal stage, northern) PMID:11677042; 3 more
- mir-4: (embryonic stage 5, RNA in situ) PMID:16249329; (embryonic stage 4, RNA in situ) PMID:16330759; 6 more
- Hydr2 (alpha/beta hydrolase2): (embryonic cycle 4, RNA in situ); (embryonic cycle 8, RNA in situ); 20 more
- CG31937: (embryonic stage 3, RNA in situ); (embryonic cycle 6, RNA in situ); 14 more
- VGlut: (wandering third instar larval stage, in situ reporter) PMID:29198754
- GC1: (adult stage, RT-PCR) PMID:23850633; (embryonic stage, RT-PCR) PMID:23850633
- krimp: (embryonic stage 3, RNA in situ); (embryonic cycle 6, RNA in situ); 10 more
- atms: (embryonic cycle 5, RNA in situ); (embryonic stage 16, RNA in situ); 20 more
- Mical: (embryonic cycle 7, RNA in situ); (embryonic stage 2, RNA in situ); 7 more
- kar: (adult stage, RT-PCR) PMID:30554999
- pygo: (embryonic stage, RNA in situ) PMID:12015286; (larval stage, RNA in situ) PMID:12015286
- Bx42: (embryonic stage 10, RNA in situ); (embryonic stage 15, RNA in situ); 21 more
- dysf: (embryonic cycle 8, RNA in situ); (embryonic stage 2, RNA in situ); 7 more
- Gclm: (embryonic stage 1, RNA in situ); (embryonic cycle 3, RNA in situ); 7 more
- alphaTub84D: (embryonic stage, western) PMID:1426627
- toy: (embryonic stage 8, immunohistochemistry) PMID:26976323
- Usp20-33: (embryonic cycle 8, RNA in situ); (embryonic stage 2, RNA in situ); 10 more
- MED26: (embryonic stage 7, RNA in situ); (embryonic stage 1, RNA in situ); 20 more
- Tbc1d15-17: (embryonic stage 10, RNA in situ); (embryonic stage 11, RNA in situ); 16 more
- awd: (embryonic cycle 8, RNA in situ); (embryonic stage 2, RNA in situ); 20 more
- tld (tolloid): (embryonic stage 4, RNA in situ) PMID:11159907; (embryonic stage 6, in situ reporter) PMID:8264640; 7 more
- Taf5 (TBP-associated factor 5): (embryonic stage 2, RNA in situ); (embryonic cycle 7, RNA in situ); 16 more
- Hr3: (embryonic stage 14, northern) PMID:1631105; (embryonic stage 16, northern) PMID:1631105; 19 more
- CG13599: (embryonic stage 1, RNA in situ); (embryonic cycle 5, RNA in situ); 7 more
- SppL: (embryonic cycle 8, RNA in situ); (embryonic cycle 6, RNA in situ); 21 more
- CG8173 (uncharacterized protein): (embryonic stage 6, RNA in situ); (embryonic cycle 4, RNA in situ); 16 more
- CG3163 (uncharacterized protein): (embryonic cycle 3, RNA in situ); (embryonic stage 9, RNA in situ); 16 more
- C15: (pharate adult stage, northern) PMID:7909304; (third instar larval stage, northern) PMID:7909304
- l(1)G0196: (embryonic stage 6, RNA in situ); (embryonic cycle 7, RNA in situ); 10 more
- GATAd (GATAd): (embryonic stage 2, RNA in situ); (embryonic stage 7, RNA in situ); 20 more
- Srrm234: (embryonic stage 4, RNA in situ); (embryonic cycle 5, RNA in situ); 10 more
- Dcp-1: (embryonic cycle 3, RNA in situ) PMID:8999799; (embryonic cycle 5, RNA in situ); 30 more
- Asciz: (embryonic cycle 4, RNA in situ); (embryonic cycle 6, RNA in situ); 7 more
- Ndc80: (embryonic cycle 5, RNA in situ); (embryonic stage 5, RNA in situ); 10 more
- alpha-Est9: (embryonic stage, northern) PMID:12974951
- mdlc: (embryonic cycle 4, RNA in situ); (embryonic cycle 7, RNA in situ); 11 more
- rngo (rings lost): (embryonic stage 8, RNA in situ); (embryonic stage 6, RNA in situ); 21 more
- S: (embryonic stage 11, RNA in situ); (embryonic cycle 4, RNA in situ); 11 more
- CG8010: (embryonic stage 6, RNA in situ); (embryonic stage 7, RNA in situ); 16 more
- TpnC41C: (pharate adult stage P11(i), RT-PCR) PMID:12558500; (pharate adult stage P8, northern) PMID:7980384; 17 more
- dpa: (embryonic stage 10, RNA in situ); (embryonic cycle 3, RNA in situ); 14 more
- Coq2: (embryonic cycle 4, RNA in situ); (embryonic cycle 5, RNA in situ); 7 more
- Wdfy2: (embryonic cycle 5, RNA in situ); (embryonic cycle 4, RNA in situ); 7 more
- Cpsf73: (embryonic stage 11, RNA in situ); (embryonic cycle 4, RNA in situ); 16 more
- fsd: (embryonic stage 7, RNA in situ) PMID:21170036; (embryonic stage 2, RNA in situ) PMID:21170036; 8 more
- Glut4EF: (embryonic stage 10, RNA in situ); (embryonic stage 12, RNA in situ) PMID:21896737; 22 more
- HisCl1: (prepupal stage, RT-PCR) PMID:11753412; (pharate adult stage P15(i), RT-PCR) PMID:11753412; 17 more
- Xe7: (embryonic stage 2, RNA in situ); (embryonic stage 16, RNA in situ); 20 more
- CG32857: (embryonic stage 14, RNA in situ); (embryonic stage 13, RNA in situ); 17 more
- Exn: (embryonic cycle 8, RNA in situ); (embryonic cycle 5, RNA in situ); 11 more
- BI-1 (Bax Inhibitor-1): (embryonic cycle 4, RNA in situ); (embryonic cycle 7, RNA in situ); 10 more
- CG9992: (embryonic stage 3, RNA in situ); (embryonic stage 1, RNA in situ); 13 more
- sli: (embryonic stage, RT-PCR) PMID:17565966
- qua: (embryonic cycle 5, RNA in situ); (embryonic cycle 3, RNA in situ); 7 more
- Tim10: (embryonic cycle 3, RNA in situ); (embryonic cycle 6, RNA in situ); 10 more
- Pink1: (embryonic stage 5, RNA in situ); (embryonic stage 4, RNA in situ); 10 more
- CG6180: (embryonic cycle 3, RNA in situ); (embryonic stage 5, RNA in situ); 12 more
- RpL39: (embryonic cycle 6, RNA in situ); (embryonic stage 9, RNA in situ); 21 more
- Fkbp59: (embryonic stage 1, RNA in situ); (embryonic cycle 3, RNA in situ); 10 more
- Jhbp14: (adult stage, northern) PMID:12435630
- mei-W68: (third instar larval stage, northern) PMID:9744869; (third instar - cleared gut stage, northern) PMID:9744869; 12 more
- pita: (embryonic stage 7, RNA in situ); (embryonic stage 8, RNA in situ); 20 more
- Dgkepsilon: (adult stage, northern) PMID:11336805
- CG15514: (embryonic stage 5, RNA in situ); (embryonic stage 14, RNA in situ); 20 more
- CG42837: (embryonic stage 5, RNA in situ); (embryonic stage 4, RNA in situ); 10 more
- sut1 (sugar transporter 1): (embryonic cycle 5, RNA in situ); (embryonic cycle 4, RNA in situ); 7 more
- Pc: (embryonic stage 8, RNA in situ); (embryonic stage 1, RNA in situ); 25 more
- CG4502: (embryonic cycle 6, RNA in situ); (embryonic stage 4, RNA in situ); 10 more
- sisRNA:1: (pupal stage, RT-PCR) PMID:26504165; (larval stage, RT-PCR) PMID:26504165; 1 more
- CG4452: (embryonic stage 11, RNA in situ); (embryonic cycle 6, RNA in situ); 16 more
- mfrn: (embryonic cycle 6, RNA in situ); (embryonic stage 11, RNA in situ); 16 more
- GlyRS: (embryonic stage 2, RNA in situ); (embryonic cycle 5, RNA in situ); 8 more
- Fibp: (embryonic stage 15, RNA in situ); (embryonic stage 6, RNA in situ); 16 more
- CG5934: (embryonic stage 3, RNA in situ); (embryonic cycle 6, RNA in situ); 20 more
- Cyp6d2: (embryonic stage 1, RNA in situ) PMID:19289821; (embryonic stage 2, RNA in situ) PMID:19289821
- Fib: (embryonic stage 10, RNA in situ); (embryonic stage 9, RNA in situ); 20 more
- Myo31DF: (embryonic cycle 3, RNA in situ); (embryonic cycle 7, RNA in situ); 7 more
- Phm (Peptidylglycine-alpha-hydroxylating monooxygenase): (embryonic stage 8, RNA in situ); (embryonic stage 11, RNA in situ); 14 more
- CYLD: (second instar larval stage, RT-PCR) PMID:17553907; (embryonic stage 2, RNA in situ); 75 more
- Hs6st: (embryonic stage 7, RNA in situ) PMID:11278892; (embryonic cycle 8, RNA in situ); 16 more
- Fancl: (embryonic stage 1, RNA in situ); (embryonic stage 2, RNA in situ); 7 more
- zyd: (embryonic cycle 4, RNA in situ); (embryonic cycle 3, RNA in situ); 7 more
- Mur82C: (embryonic stage, RT-PCR) PMID:18725942; (adult stage, RT-PCR) PMID:18725942; 1 more
- Epg5: (embryonic cycle 5, RNA in situ); (embryonic stage 2, RNA in situ); 7 more
- CG7943: (embryonic stage 3, RNA in situ); (embryonic stage 2, RNA in situ); 14 more
- stau: (embryonic stage 2, RNA in situ); (embryonic stage 5, RNA in situ); 35 more
- LpR1: (embryonic cycle 7, RNA in situ); (embryonic stage 4, RNA in situ); 10 more
- CG6695: (embryonic stage 1, RNA in situ); (embryonic stage 5, RNA in situ); 20 more
- Vha68-2: (embryonic stage 12, RNA in situ); (embryonic cycle 8, RNA in situ); 20 more
- Optix: (embryonic stage 6, RNA in situ) PMID:9724757; (embryonic stage 5, RNA in situ) PMID:10751176; 2 more
- CG9302: (embryonic stage 4, RNA in situ); (embryonic stage 12, RNA in situ); 20 more
- Cyt-c-d: (adult stage, northern) PMID:12737804
- robo1: (embryonic stage, western) PMID:18215236
- CG2162: (embryonic stage 2, RNA in situ); (embryonic stage 1, RNA in situ); 10 more
- CG14414: (embryonic stage 5, RNA in situ); (embryonic stage 8, RNA in situ); 16 more
- l(2)SH0834 (lethal (2) SH0834): (embryonic stage 2, RNA in situ); (embryonic stage 11, RNA in situ); 20 more
- rhi: (embryonic cycle 6, RNA in situ); (embryonic cycle 7, RNA in situ); 12 more
- eIF6: (embryonic cycle 3, RNA in situ); (embryonic cycle 7, RNA in situ); 9 more
- Orai: (embryonic stage 2, RNA in situ); (embryonic cycle 8, RNA in situ); 7 more
- Hsl: (third instar - uncleared gut stage, northern) PMID:22505614; (early third instar larval stage, northern) PMID:22505614; 42 more
- CG12773 (uncharacterized protein): (embryonic stage 3, RNA in situ); (embryonic stage 11, RNA in situ); 21 more
- Six4: (embryonic stage, RNA in situ) PMID:10381573
- FIG4: (embryonic cycle 8, RNA in situ); (embryonic cycle 6, RNA in situ); 7 more
- btsz: (embryonic cycle 7, RNA in situ); (embryonic cycle 8, RNA in situ); 16 more
- RpL21 (Ribosomal protein L21): (embryonic cycle 8, RNA in situ); (embryonic stage 8, RNA in situ); 20 more
- Swip-1: (third instar larval stage L1, western) PMID:21896648; (third instar larval stage L2, western) PMID:21896648; 22 more
- lncRNA:roX2: (adult stage, northern) PMID:15229655
- Su(var)2-1: (embryonic stage 11, RNA in situ); (embryonic stage 12, RNA in situ); 16 more
